# 17699775-Table1

Organism: Homo sapiens
Source: Harmonizome dataset GeneSigDB Published Gene Signatures
Set type: PubMedID
Association: gene-PubMedID associations by PubMedID of publication reporting gene signature
Measurement: association by data aggregation

Genes (30):
AGO2, CCNA2, CCNB1, CCNE2, CCNF, CCNG2, CCNJ, CDC20, CDC23, CDC25A, CDC34, CDC6, CDCA5, CDCA8, CDK8, CDKN2B, CDT1, CHEK1, CKS1B, DICER1, E2F5, FANCD2, GMNN, HMGA2, LIN28B,
MAD2L1, MXI1, NRAS, RRM2B, SKP2

Study: PMID:17699775
Link: http://genesigdb.org/genesigdb/signaturedetail.jsp?signatureId=17699775-Table1
